Organism: Mus musculus
Source: Alliance of Genome Resources disease annotations
Evidence codes: IEA electronic annotation

Associated genes (1):
- Arhgef1 (Rho guanine nucleotide exchange factor 1): implicated via orthology, IEA based on ARHGEF1 (Hsa)

Disease: immunodeficiency 62
A B cell deficiency characterized by onset late in the first decade of life of recurrent upper and lower respiratory infections, impaired antibody response to vaccination, low levels of circulating memory B cells, and almost undetectable antibodies that has material basis in homozygous or compound heterozygous mutation in the ARHGEF1 gene on chromosome 19q13.2.
Identifier: DOID:0111991
Synonyms: ARHGEF1-RELATED CONDITION; IMD62
Parent terms: is a autosomal recessive disease; is a B cell deficiency
